Organism: Danio rerio
Source: Alliance of Genome Resources disease annotations
Evidence codes: IEA electronic annotation

Associated genes (1):
- cep290 (centrosomal protein 290): implicated via orthology, IEA based on CEP290 (Hsa)

Disease: Senior-Loken syndrome 6
A Senior-Loken syndrome characterized by the association of nephronophthisis resulting in end-stage renal disease in the second decade of life with retinal degeneration that has material basis in homozygous mutation in the NPHP6 gene on chromosome 12q21.
Identifier: DOID:0061280
Synonyms: SLSN6
Parent terms: is a Senior-Loken syndrome
